Vitelline membrane proteins (VMP)
Drosophila melanogaster, FlyBase gene groups

Identifier: FBgg0001184

Members (6):
- Vml (Vitelline membrane-like)
- Vm34Ca (Vitelline membrane 34Ca)
- Vm26Ab (Vitelline membrane 26Ab)
- Vm32E (Vitelline membrane 32E)
- Vm26Ac (Vitelline membrane 26Aac)
- Vm26Aa (Vitelline membrane 26Aa)
